Organism: Homo sapiens
Source: Harmonizome
protein tissue expression evidence scores by manual literature curation

umbilical smooth muscle: KCNMA1
renal glomerular capsule: GFER
  The double-walled globular dilatation that forms the beginning of a uriniferous tubule of the kidney and surrounds the glomerulus; it consists of an inner, or visceral, layer (capsular epithelium) and an outer, or parietal, layer (glomerular epithelium). (BRENDA Tissue and Enzyme Source Ontology, BTO_0002297)
external female genital organ: KRT18, SCARF2
  The external genitalia of the female, comprising the pudendum femininum, clitoris, and urethra. (BRENDA Tissue and Enzyme Source Ontology, BTO_0003100)
bud: AMELX, AMELY
  Any small part of the embryo or adult metazoon more or less resembling the bud of a plant and presumed to have potential for growth and differentiation. (BRENDA Tissue and Enzyme Source Ontology, BTO_0001639)
laryngeal cancer cell: CDH26, MYCT1, TAF1
  Cancer or tumor cell of the larynx or any of its parts: the glottis, epiglottis, laryngeal cartilages, laryngeal muscles, and vocal cords. (BRENDA Tissue and Enzyme Source Ontology, BTO_0001625)
gastric antrum: RAB11FIP1
  The dilated portion of the pyloric part of the stomach, between the body of the stomach and the pyloric canal. (BRENDA Tissue and Enzyme Source Ontology, BTO_0001732)
vascular cancer cell: VEGFA
intestinal muscle: CACNA1C, SMTN
head muscle: MYH13
osteocyte: CUEDC2
  A cell that is characteristic of adult bone and is isolated in a lacuna of the bone substance. (BRENDA Tissue and Enzyme Source Ontology, BTO_0002038)
shoot: MYLK3, NOS2, OBSCN, SLC16A12
  A sending out of new growth or the growth sent out: as a stem or branch with its leaves and appendages especially when not yet mature. (BRENDA Tissue and Enzyme Source Ontology, BTO_0001243)
uterine leiomyoma cell: DCAF5, KCTD10
  A benign tumor of the smooth muscle fibers of the uterus. (BRENDA Tissue and Enzyme Source Ontology, BTO_0002695)
adenohypophysis: POU1F1, RPL19
  The anterior glandular lobe of the pituitary gland. (BRENDA Tissue and Enzyme Source Ontology, BTO_0000040)
femur: GDF10
  The bone that extends from the pelvis to the knee, being the longest and largest bone in the body; its head articulates with the acetabulum of the hip bone, and distally, the femur, along with the patella and tibia, forms the knee joint. (BRENDA Tissue and Enzyme Source Ontology, BTO_0001284)
adrenal medulla: CHGB, TAC1
  The inner, reddish-brown portion of the adrenal glands that synthesizes, stores, and releases epinephrine and norepinephrine. (BRENDA Tissue and Enzyme Source Ontology, BTO_0000049)
liposarcoma cell: P3H2
  A malignant tumor that arises in fat cells in deep soft tissue, such as that inside the thigh. Most frequent in middle-aged and older adults (age 40 and above), liposarcomas are the most common of all soft-tissue sarcomas. (BRENDA Tissue and Enzyme Source Ontology, BTO_0003745)
lung endothelium: ATG9A, WWC2
ureter: UPK1A, UPK2, UPK3A
  The tube that carries urine from the kidney to the bladder. (BRENDA Tissue and Enzyme Source Ontology, BTO_0001409)
gastrinoma cell: AGTRAP
  A tumor cell that secretes gastrin; most are islet cell tumors of non-beta cells in the pancreas, but some are found at sites such as the antrum of the stomach, the hilus of the spleen, or regional lymph nodes. This is the usual cause of Zollinger-Ellison syndrome. (BRENDA Tissue and Enzyme Source Ontology, BTO_0001329)
cervical mucosa: IGFBP1, PAEP
  Lining of the head of the uterus (cervix); contains large branched glands; does not undergo sloughing. (BRENDA Tissue and Enzyme Source Ontology, BTO_0000411)
extraocular muscle: MYH13
  Any of six small voluntary muscles that pass between the eyeball and the orbit and control the movement of the eyeball in relation to the orbit. (BRENDA Tissue and Enzyme Source Ontology, BTO_0001579)
prefrontal cortex: NRG1
  The prefrontal cortex is the anterior part of the frontal lobes of the brain, lying in front of the motor and premotor areas. (BRENDA Tissue and Enzyme Source Ontology, BTO_0002807)
amniochorion: COL5A1
  Pertaining to the amnion and chorion. (BRENDA Tissue and Enzyme Source Ontology, BTO_0000064)
gastric fundus: GOLGA4
  That part of the stomach to the left and above the level of the entrance of the esophagus. (BRENDA Tissue and Enzyme Source Ontology, BTO_0000502)
papillary thyroid cancer cell: TCIM, CCDC6, PCM1, RET
  Cancer that forms in follicular cells in the thyroid and grows in small finger-like shapes. It grows slowly, is more common in women than in men, and often occurs before age 45. It is the most common type of thyroid cancer. (BRENDA Tissue and Enzyme Source Ontology, BTO_0003152)
lens cortex: GJA3
  The portion of the crystalline lens surrounding the nucleus and bound anteriorly by the epithelium and posteriorly by the capsule. It contains lens fibers and amorphous, intercellular substance. (BRENDA Tissue and Enzyme Source Ontology, BTO_0001632)
vascular tissue: MYLK3, NOS2, OBSCN, SLC16A12
  The supportive and conductive tissue in plants, consisting of xylem and phloem. (BRENDA Tissue and Enzyme Source Ontology, BTO_0001432)
plumule: MYLK3, NOS2, OBSCN, SLC16A12
  The primary bud of a plant embryo usually situated at the apex of the hypocotyl and consisting of leaves and an epicotyl. (BRENDA Tissue and Enzyme Source Ontology, BTO_0001495)
oral mucosa: CXCL14, SPRR3
  The mucous coat (membrane) lining the oral cavity. (BRENDA Tissue and Enzyme Source Ontology, BTO_0002860)
leiomyoma cell: DCAF5, KCTD10
  A benign tumor derived from smooth muscle, most commonly of the uterus. (BRENDA Tissue and Enzyme Source Ontology, BTO_0002694)

Collection: TISSUES Curated Tissue Protein Expression Evidence Scores
